# Epithelioid hemangioendothelioma

Organism: Homo sapiens
Source: Orphanet rare diseases and associated genes

A rare vascular tumor characterized by a wide clinical variability ranging from indolent to locally aggressive behavior with a high metastatic potential. The tumor may arise anywhere in the body, most commonly in the lungs, liver and bones. Histologically, it is composed of epithelioid endothelial cells arranged in short cords and nests in a myxohyaline stroma, and molecularly, it is characterized by WWTR1-CAMTA1 (approximately 90%) or YAP1-TFE3 (approximately 10%) gene fusions. Rarely, other fusion genes are found.

Associated genes (4):
- CAMTA1 (calmodulin binding transcription activator 1): part of a fusion gene, PMID:24986479
- TFE3 (transcription factor binding to IGHM enhancer 3): part of a fusion gene, PMID:24986479
- WWTR1 (WW domain containing transcription regulator 1): part of a fusion gene, PMID:24986479
- YAP1 (Yes1 associated transcriptional regulator): part of a fusion gene, PMID:24986479

Identifier: ORPHA:157791
Parent terms: is a Malignant vascular tumor; is a Rare genetic vascular tumor
